# abnormal renal physiology

Organism: Homo sapiens
Source: Harmonizome dataset HPO Gene-Disease Associations
Set type: phenotype
Association: gene-phenotype associations by mapping disease genes to disease phenotypes
Measurement: association by data aggregation

An abnormal functionality of the kidney. (Human Phenotype Ontology, HP_0012211)

Genes (363):
SLC5A2, RAB40AL, BBS7, ERCC4, COL7A1, TSC1, LPIN1, LRIG2, GATA3, IRF5, ATP6V0A4, UQCC2, WT1, KL, SLC34A1, BBS1, LMNB2, SLC7A9, PEX19, PAX2, FANCM, APOA1, SMARCAL1, TACO1, LHX1,
CFH, NEK8, LIG4, GDF2, TSC2, SLC26A4, ARL6, FOXI1, SLC17A5, MT-CO2, MT-CO1, MT-TF, GBA1, CLDN19, NPHP4, STS, LAMB2, BBS4, XPNPEP3, PYGM, IFT27, GSN, CPT2, SLC37A4, HDAC8,
ENG, COX6B1, FGFR2, BBS10, DIS3L2, IFT122, CTNS, IL17RA, ADAMTS13, PLCE1, OCRL, DGKE, HMBS, CFI, PTPRO, FMR1, TMEM67, MYH9, MMACHC, CEP83, CEP290, C1R, CASP10, CA2, ELN,
FGF23, SLC2A2, CASR, IFT140, PTPN22, HESX1, TNFRSF1A, FAH, HMOX1, SLC4A4, COX10, ATP7B, OFD1, SLC4A1, CP, SOX2, COQ2, SIX5, EIF2AK3, FGFR1, PLP1, KCNJ5, BBIP1, KCTD1, RAD51C,
PROKR2, CLCN5, IQCB1, SLC3A1, KCNJ10, CLCNKA, SLC34A3, TMEM138, POU6F2, NPHS1, ADA, AGPAT2, VIPAS39, PGAM2, PHYH, CLDN16, FUZ, COX20, COL3A1, AGXT, CCN2, IFIH1, IL17F, DYNC2I2, AHI1,
FGF10, HPRT1, BAZ1B, BBS2, LPIN2, FGA, BSCL2, SMC3, INPP5E, AQP2, RAD21, DYNC2I1, FOS, MT-ND4, CYP4F22, ACVRL1, CLIP2, UMPS, TMEM216, FAM20A, ZNF423, RAG2, HPS1, COQ6, VANGL1,
GTF2I, MYO1E, VPS33B, TMEM231, SLC12A3, OCLN, C1QA, PHEX, MAFB, GBE1, MYD88, CLCNKB, COQ8B, COL4A5, BBS5, TMEM237, PMM2, TRPC6, RAG1, SALL1, TBL2, NIPBL, PKD2, OTX2, ALG1,
G6PC1, MKS1, IFT43, ABCC6, PET100, CFHR5, SLX4, HBB, TRAF3IP2, GLA, CISD2, MT-TS1, BRIP1, SOX3, SLC12A1, RPGRIP1L, HLA-B, FANCI, CLEC7A, STAT4, HNF1B, NPHP1, LZTFL1, AIP, ACSL4,
LCAT, NLRP3, APRT, SLC7A7, BRCA2, IL10, FANCA, IL2RG, MEFV, FANCG, WDPCP, COL4A3, PRODH, KCNJ1, HIC1, CPT1A, PALB2, JAG1, SARS2, YWHAE, FBXL4, MT-TQ, TTC21B, FASTKD2, PRKCD,
MMUT, ERCC6, FANCB, CHRM3, EHMT1, TRIM32, PLG, TGM1, HPSE2, TREX1, BBS9, INVS, CD151, SMC1A, NIPAL4, MT-TW, LYZ, MT-TE, XDH, NPHP3, FGFR3, PDSS2, BBS12, SLITRK6, CARD9,
YAP1, CAV1, STAT1, APOE, ADA2, EYA1, FANCL, IGHV4-34, CHST14, GLIS2, MT-TL1, UMOD, SMAD4, MT-ND6, DCLRE1C, HLA-DPB1, RMRP, SCARB2, LMX1B, GTF2IRD1, ITGA3, MT-TH, C4A, ALOX12B, PRPS1,
MT-ND5, LDHA, PKD1, NOD2, SLC22A12, FN1, ALMS1, FANCD2, ANKS6, AGGF1, LIMK1, FANCC, IFT80, PKHD1, CC2D2A, RMND1, MT-TS2, HOXA13, AVP, GALNT3, NPHS2, AMMECR1, IL12RB2, MUC1, ERCC8,
AVPR2, ALDOB, WDR19, SIX1, ELP1, CHD7, WIPF1, NOTCH2, SNAP29, WAS, CCNQ, WFS1, COL4A1, DNASE1L3, IL23R, PRTN3, LIPN, SERPINA1, PGK1, PC, MT-CO3, SDCCAG8, REN, KCNE5, C3,
SCNN1G, ABCA12, CD2AP, CYP24A1, MT-ND1, ACE, AGT, FANCF, ARHGDIA, FANCE, FAN1, ATP6V1B1, AGTR1, C1QB, SCNN1B, MKKS, COX14, CCR6, MT-TK, COA5, BSND, ASAH1, PEX7, COL4A4, IFT172,
DYNC2H1, CTLA4, C1QC, TLR4, HLA-DRB1, H19, INF2, IL7R, PGM3, RFC2, PAFAH1B1, TTC8, HRAS

Link: http://compbio.charite.de/hpoweb/showterm?id=HP:0012211
